ZNF197 (zinc finger protein 197)
Homo sapiens, ChEA3 tissue library, urinary

Content: genes co-expressed with the factor in samples of this tissue

Co-expressed genes (300):
CCDC39, CENPC, CLHC1, ZNF721, ZNF141, SENP7, N4BP2, TSLIG2, ZNF501, REST, ZMYM6, EFCAB7, KIAA1143, TTC21B, ANGEL2, PPP4R2, RP11-33B1.1, LCORL, ZNF678, BTBD8, ZNF876P, ZNF776, WDR5B, SMARCAD1, CEP97,
ZNF616, TRMT13, GCC2, ZNF660, MYNN, RO60, AASDH, ZNF595, NSUN3, RGPD6, SYDE2, ABCA11P, ABI2, ZC3H11A, TTC14, GOLGB1, METTL14, ZNF518B, ASB14, ALG10B, ZNF708, TASOR, PHB1P12, AC073052.1, DCAF16,
THAP9, ZMYM1, MCPH1, ZNF772, RMP64, SPAST, CCNJP2, ZNF852, PP2D1, GUF1, CEP135, ZBTB37, KLHL27, RP11-271C24.3, AC026348.1, DNAJB14, ZZZ3, RP5-966M1.7, AC069063.2, MFSD8, DCAF17, RP11-366M4.11, RP1-224A6.8, NOTCH2NLA, ZNF619,
ZNF254, HNRNPA1P68, RP11-214J9.1, RP11-641C17.3, CCNT2, ZNF502, AC023271.1, ZSCAN20, CSRNP3, MYSM1, SLC25A36, TUT4, MTX3, MAP3K2, DCUN1D1, ZRANB3, ZNF555, PFN1P2, ZNF35, RP11-225N10.3, CEP68, RPL6P2, CREB1, RCHY1, HSPE1P27,
GSTCD, STAM2, TMPPE, DDX59, GCFC2, RP11-553D4.2, AC006994.1, PIKFYVE, RP11-315D13.1, ZNF644, SIKE1, ZBBX, DZIP3, RP11-330C7.3, RP11-568G11.4, C3orf49, S100PBP, NBPF2P, RP11-216N14.7, TSGA10, RP11-608O8.2, ICE2, KCNT2, CFAP44, RP11-767L7.1,
SPDYA, RP11-201O14.1, RPSAP16, ENPP7P10, NPM1P29, SLC2A3P2, TAF1A, PRSS48, SLC30A6, WDR35, DHX57, RP11-475E11.2, NDUFAF4P4, AC019070.1, TMEM184C, AC018463.4, VPS8, FTH1P24, PABPC1P1, MTHFD2L, TM4SF20, RPL17P17, RBM44, ZNF564, ZNF441,
PDIK1L, ZNF621, ZNF260, NME9, ZNF551, RP11-203I2.2, KRT18P57, TRNT1, EEF1B2P8, AC073069.2, TSPYL6, USP46, RPL21P32, EIF2S2P5, HSPE1P13, RPL12P20, CBX5P1, EEF1A1P32, ORC2, DUTP1, ZC3H6, AGGF1P3, PLCH1, RP11-453E17.4, ZBTB41,
HDAC1P2, HMGB3P9, ZMYM4, RP11-723O4.6, RAD51AP1P1, ANAPC1P1, PDC, RP11-767N6.2, STXBP3, RP1-21O18.3, RPL31P20, GGNBP1, EEF1B2P7, CFAP97, NFXL1, ADCY10, RP11-311B14.1, AC104058.1, RP11-451F14.1, FPGT, CLASP2, RPL23AP17, RP11-46A10.8, MRPS10P2, PMS1,
RP11-345P4.6, AL356289.1, RGPD4, UBE2V2P4, DTWD1, RP11-39E3.4, SPICE1, RPL7P17, ZNF100, RP11-529H22.1, FCF1P7, ACVR2B, AP000705.8, RP11-586E1.1, RP11-744O11.2, MARCHF7, RP11-397P13.6, PDHA1P1, CCDC66, RP4-591B8.2, GTF2IP12, CATSPERT, EDDM3CP, ZNF654, SOHLH2,
APOBEC4, ARGFXP2, MAB21L2, KLHL24, AC074367.1, FAM204BP, RP11-641C17.4, SF3B1, SETD2, RP11-624D20.1, ZNF514, RP4-635A23.4, ZKSCAN7, HSPBAP1, RP11-780M14.1, DUSP19, EEF1A1P25, ZNF605, SUGT1P2, RP11-182I10.2, MARK2P8, FNBP1P1, QTMAN, ZNF33A, SERBP1P5,
CTB-179I1.3, FREM3, HSPA8P19, TXNP6, KCNMB2, ZNF43, NDUFB4P1, PABPC4L, DENND6A, RP11-551G24.2, KCNMB3, GDAP2, ETAA1, CATSPERE, OCLM, ARMC8, ODR4, DHX36, PTPN2P1, VPS26BP1, ZFYVE16, TRMT5, NAP1L4P1, EBLN2, GOLGA4,
PPP1R8P1, CGGBP1, DPRXP1, USP53, AC009302.2, TMED11P, SKINT1L, MASP2, PTTG2, ATF7IP, NKTR, SOS1, ELMOD2, AC073410.1, SRBD1, PRDX3P4, RPL23AP40, NEK4, ALMS1P1, ZCWPW2, HSPE1P25, CTDSPL2, ZNF790, GAPDHP39, IFT80
